DTX4
Homo sapiens, miEAA, NPInter mature

microRNAs (15):
hsa-miR-527, hsa-miR-548u, hsa-miR-518a-3p, hsa-miR-888-3p, hsa-miR-935, hsa-miR-29a-3p, hsa-miR-1323, hsa-miR-543, hsa-miR-29c-3p, hsa-miR-21-3p, hsa-miR-548o-3p, hsa-miR-29b-2-5p, hsa-miR-145-3p, hsa-miR-544a, hsa-miR-589-3p
